Organism: Mus musculus
Source: miEAA, KEGG mature

microRNAs (3):
mmu-miR-125a-3p mmu-miR-1936 mmu-miR-712-5p

microRNA set: Valine, leucine and isoleucine biosynthesis
